# GCCUCUU

Organism: Mus musculus
Source: miEAA, miRBase Seed family mature

microRNAs (1):
mmu-miR-6963-3p
